Structure: TL.pp
Species: Caenorhabditis elegans
Database: WormBase anatomy annotations
Description: cell, which is the posterior descendent of TL.p.
Identifier: WBbt:0007012
Parent terms: is a post-embryonic cell

Genes expressed here (2):
- psa-3 (Transcriptional coregulator psa-3): WBPaper00027741
- lin-17 (Frizzled-4): WBPaper00027345
